amyotrophic neuralgia
Homo sapiens, Rat Genome Database disease ontology annotations

A brachial plexus neuropathy that is characterized by acute, recurrent episodes of brachial plexus neuropathy with muscle weakness and atrophy preceded by severe pain in the affected arm, and that has material basis in heterozygous mutation in the SEPT9 gene on chromosome 17q25.

Identifier: DOID:10383
Synonyms: amyotrophic neuralgias; hereditary neuralgic amyotrophies; hereditary neuralgic amyotrophy; hereditary neuralgic amyotrophy (HNA); neuralgic amyotrophies; neuralgic amyotrophy
Parent terms: is a autosomal dominant disease; is a brachial plexus neuropathy; is a Neuralgia
Evidence codes: IAGP association of genotype and phenotype

Genes annotated directly (1):
- SEPTIN9 (septin 9): IAGP from ClinVar; IAGP from ClinVar PMID:16186812; IAGP from ClinVar PMID:25741868; 1 more
